UDP-galactose transmembrane transport
Gallus gallus, Gene Ontology annotations

The process in which UDP-galactose is transported across a membrane.

Identifier: GO:0072334
Synonyms: UDP-galactose membrane transport
Parent terms: is a pyrimidine nucleotide-sugar transmembrane transport
Aspect: biological process
Evidence codes: IBA biological aspect of ancestor

Genes annotated directly (1):
- SLC35B1 (solute carrier family 35 member B1): involved in, IBA
